Organism: Homo sapiens
Source: Gene Ontology annotations
Aspect: biological process
Evidence codes: IEA electronic annotation; TAS traceable author statement

Genes annotated directly (3):
- ATF6 (activating transcription factor 6): involved in, IEA
- ATF6B (activating transcription factor 6 beta): involved in, IEA
- HSPA5 (heat shock protein family A (Hsp70) member 5): involved in, TAS PMID:22934019

Further genes annotated to more specific terms (1):
WFS1

GO term: regulation of ATF6-mediated unfolded protein response
Any process that modulates the frequency, rate or extent of the ATF6-mediated unfolded protein response.
Identifier: GO:1903891
Synonyms: regulation of activating transcription factor 6 signaling in unfolded protein response; regulation of ATF6 branch of UPR; regulation of endoplasmic reticulum unfolded protein response; ATF6 signaling; regulation of UPR signaling by ATF6 stress sensor
Parent terms: is a regulation of endoplasmic reticulum unfolded protein response
Regulates: regulates ATF6-mediated unfolded protein response
Child terms with annotated genes: negative regulation of ATF6-mediated unfolded protein response (2); positive regulation of ATF6-mediated unfolded protein response (1)
